Organism: Saccharomyces cerevisiae S288C
Source: Saccharomyces Genome Database phenotype annotations

Genes whose perturbation gives this phenotype (1):
- LEU4 (2-isopropylmalate synthase LEU4): activation, heterozygous diploid, 100-fold increase in resistance relative to wt diploid control; IC50 is 2.08 mM compared to 43.7 μΜ  PMID:35315123

Phenotype: resistance to chemicals: increased (5,5,5-trifluoroleucine)
Parent terms: is a resistance to chemicals: increased
